# maz

Organism: Homo sapiens
Source: Harmonizome dataset GeneRIF Biological Term Annotations
Set type: biological term
Association: gene-biological term associations from literature-supported statements describing functions of genes
Measurement: association by literature curation

MYC-associated zinc finger protein (purine-binding transcription factor).  (NCBI Entrez Gene Database, 4150)

Genes (10):
- AR (androgen receptor)
- ASCC1 (activating signal cointegrator 1 complex subunit 1)
- MAZ (MYC associated zinc finger protein)
- PPARG (peroxisome proliferator activated receptor gamma)
- PROS1 (protein S)
- PROX1 (prospero homeobox 1)
- RNASE2 (ribonuclease A family member 2)
- SERPINB2 (serpin family B member 2)
- SP1 (Sp1 transcription factor)
- TRIP4 (thyroid hormone receptor interactor 4)
